abolished mitotic cell cycle DNA replication checkpoint
Schizosaccharomyces pombe, PomBase single-locus phenotype annotations

A cell cycle checkpoint phenotype in which cell cycle regulation mediated by the mitotic cell cycle DNA replication checkpoint does not occur under conditions that normally trigger the checkpoint signaling and response. The DNA replication checkpoint normally prevents the initiation of mitosis until DNA replication is complete.

Identifier: FYPO:0004359
Parent terms: is a abnormal mitotic cell cycle DNA replication checkpoint

Genes whose perturbation gives this phenotype (2):
- cdc18 (MCM loader): cdc18+ (wild_type, Knockdown, microscopy) PMID:17531813
- rad4 (BRCT domain protein Rad4): rad4-116 (amino_acid_mutation, Not assayed or wild type, microscopy) PMID:9268024
